GO Biological Process Annotations 2015
Organism: Homo sapiens
Source: Harmonizome

## polyadenylation-dependent ncrna catabolic process
The chemical reactions and pathways resulting in the breakdown of a noncoding RNA (ncRNA) molecule, initiated by the enzymatic addition of a sequence of adenylyl residues (polyadenylation) at the 3' end the target ncRNA. (Gene Ontology, GO_0043634)
Genes: EXOSC10, EXOSC2, EXOSC3, EXOSC9

## transition between slow and fast fiber
The process of conversion of slow-contracting muscle fibers to a faster character. This may involve increasing of contractile rate, fast myosin gene induction, increase in glycolytic metabolic properties, altered electrophysiology and altered innervation. This process also regulates skeletal muscle adapatation. (Gene Ontology, GO_0014886)
Genes: GTF2I, GTF2IRD1

## pro-t cell differentiation
The process in which a precursor cell type acquires the specialized features of a pro-T cell. Pro-T cells are the earliest stage of the T cell lineage but are not fully committed. (Gene Ontology, GO_0002572)
Genes: FLT3, GATA3

## pancreatic d cell differentiation
The process in which relatively unspecialized cells acquire specialized structural and functional features that characterize a pancreatic delta cell. A delta cell is a cell of the pancreas that produces somatostatin. (Gene Ontology, GO_0003311)
Genes: RFX6

## asparagine biosynthetic process
The chemical reactions and pathways resulting in the formation of asparagine, 2-amino-3-carbamoylpropanoic acid. (Gene Ontology, GO_0006529)
Genes: ASNS, ASNSD1

## gmp salvage
Any process which produces guanosine monophosphate from derivatives of it, without de novo synthesis. (Gene Ontology, GO_0032263)
Genes: HPRT1, PRTFDC1

## dermatan sulfate catabolic process
The chemical reactions and pathways resulting in the breakdown of dermatan sulfate, any of a group of glycosaminoglycans with repeats consisting of beta-(1,4)-linked L-iduronyl-beta-(1,3)-N-acetyl-D-galactosamine 4-sulfate units. (Gene Ontology, GO_0030209)
Genes: IDUA

## regulation of thymocyte migration
Any process that modulates the frequency, rate or extent of thymocyte migration. (Gene Ontology, GO_2000410)
Genes: ADAM8, XCL1

## gmp biosynthetic process
The chemical reactions and pathways resulting in the formation of GMP, guanosine monophosphate. (Gene Ontology, GO_0006177)
Genes: GMPS, HPRT1, IMPDH1, IMPDH2, PRTFDC1

## renal capsule specification
The regionalization process in which the identity of the renal capsule is specified. Identity is considered to be the aggregate of characteristics by which a structure is recognized. (Gene Ontology, GO_0072130)
Genes: FOXD1

## menstruation
The cyclic, physiologic discharge through the vagina of blood and endometrial tissues from the nonpregnant uterus. (Gene Ontology, GO_0042703)
Genes: FOXL2

## lipoxin a4 biosynthetic process
The chemical reactions and pathways resulting in the formation of lipoxin A4. Lipoxin A4 is a C20 hydroxy fatty acid having (5S)-, (6R)- and (15S)-hydroxy groups as well as (7E)- (9E)-, (11Z)- and (13E)-double bonds. (Gene Ontology, GO_2001303)
Genes: ALOX12, ALOX15

## epinephrine biosynthetic process
The chemical reactions and pathways resulting in the formation of epinephrine, a hormone produced by the medulla of the adrenal glands that increases heart activity, improves the power and prolongs the action of muscles, and increases the rate and depth of breathing. It is synthesized by the methylation of norepinephrine. (Gene Ontology, GO_0042418)
Genes: PNMT, TH

## cellular response to mycophenolic acid
Any process that results in a change in state or activity of a cell (in terms of movement, secretion, enzyme production, gene expression, etc.) as a result of a mycophenolic acid stimulus. (Gene Ontology, GO_0071506)
Genes: EGR1, PDGFB

## negative regulation of b cell differentiation
Any process that stops, prevents, or reduces the frequency, rate or extent of B cell differentiation. (Gene Ontology, GO_0045578)
Genes: FLT3, HMGB3, ID2, INHA, INHBA, SFRP1

## regulation of pronephros size
Any process that modulates the size of a pronephric kidney. (Gene Ontology, GO_0035565)
Genes: HNF1A, HNF1B

## cardiac muscle tissue regeneration
The regrowth of cardiac muscle tissue to repair injured or damaged muscle fibers in the postnatal stage. (Gene Ontology, GO_0061026)
Genes: ERBB4

## thromboxane a2 signaling pathway
The series of molecular signals generated as a consequence of thromboxane A2 binding to a cell surface receptor. The pathway proceeds with the receptor transmitting the signal to a heterotrimeric G-protein complex and ends with regulation of a downstream cellular process, e.g. transcription. (Gene Ontology, GO_0038193)
Genes: TBXA2R

## phosphatidylethanolamine catabolic process
The chemical reactions and pathways resulting in the breakdown of phosphatidylethanolamine, any of a class of glycerophospholipids in which a phosphatidyl group is esterified to the hydroxyl group of ethanolamine. (Gene Ontology, GO_0046338)
Genes: PNPLA8

## mitotic cytokinetic process
Any cytokinetic process that is involved in mitotic cell cycle. (Gene Ontology, GO_1902410)
Genes: BIN3, CNTROB, GTPBP8

## deoxyribonucleoside biosynthetic process
The chemical reactions and pathways resulting in the formation of any one of a family of organic molecules consisting of a purine or pyrimidine base covalently bonded to a sugar deoxyribose (a deoxyribonucleoside). (Gene Ontology, GO_0046120)
Genes: DHFR2

## leucine import
The directed movement of leucine into a cell or organelle. (Gene Ontology, GO_0060356)
Genes: SLC3A2

## s-methylmethionine cycle
A cyclic series of interconversions involving S-methyl-L-methionine, S-adenosyl-L-homocysteine, S-adenosyl-L-methionine, L-homocysteine, and L-methionine. Converts the methionine group of adenosylmethionine back to free methionine, and may serve regulate the cellular adenosylmethionine level. (Gene Ontology, GO_0033528)
Genes: BHMT, BHMT2

## endothelial cell fate specification
The process involved in the specification of identity of an endothelial cell. Once specification has taken place, a cell will be committed to differentiate down a specific pathway if left in its normal environment. (Gene Ontology, GO_0060847)
Genes: HOXA13, NRP1, RBPJ

## insulin catabolic process
The chemical reactions and pathways resulting in the breakdown of insulin. (Gene Ontology, GO_1901143)
Genes: IDE

## interleukin-8 secretion
The regulated release of interleukin-8 from a cell. (Gene Ontology, GO_0072606)
Genes: CHI3L1, RAB1A

## chromosome localization
Any process in which a chromosome is transported to, or maintained in, a specific location. (Gene Ontology, GO_0050000)
Genes: TERB1, RAD21L1

## dadp phosphorylation
The process of introducing a phosphate group into dADP, deoxyadenosine diphosphate, to produce dATP. (Gene Ontology, GO_0006174)
Genes: AK9

## polyamine transport
The directed movement of polyamines, organic compounds containing two or more amino groups, into, out of or within a cell, or between cells, by means of some agent such as a transporter or pore. (Gene Ontology, GO_0015846)
Genes: AZIN2, OAZ3, TAF7

## regulation of thyroid-stimulating hormone secretion
Any process that modulates the frequency, rate or extent of thyroid-stimulating hormone secretion. (Gene Ontology, GO_2000612)
Genes: PAX8

